Organism: Homo sapiens
Source: Gene Ontology annotations
Aspect: biological process
Evidence codes: IEA electronic annotation

Genes annotated directly (1):
- TBX20 (T-box transcription factor 20): involved in, IEA

GO term: embryonic heart tube elongation
The developmental growth that results in the increase in length of the embryonic heart tube. The embryonic heart tube is an epithelial tube that will give rise to the mature heart.
Identifier: GO:0036306
Parent terms: is a animal gross anatomical part developmental process; part of embryonic heart tube development
